EPHX1
Homo sapiens, miEAA, NPInter mature

microRNAs (10):
- hsa-miR-1914-3p
- hsa-miR-2116-3p
- hsa-miR-3150a-3p
- hsa-miR-3191-3p
- hsa-miR-4259
- hsa-miR-432-3p
- hsa-miR-571
- hsa-miR-650
- hsa-miR-92a-1-5p
- hsa-miR-92b-3p
